eosinophil homeostasis
Mus musculus, Gene Ontology annotations

The process of regulating the proliferation and elimination of eosinophils such that the total number of eosinophils within a whole or part of an organism is stable over time in the absence of an outside stimulus.

Identifier: GO:1990959
Synonyms: eosinocyte homeostasis; eosinophilic granulocyte homeostasis; eosinophilic leucocyte homeostasis; eosinophilic leukocyte homeostasis
Parent terms: is a leukocyte homeostasis; is a myeloid cell homeostasis
Aspect: biological process
Evidence codes: IEA electronic annotation; IMP mutant phenotype; ISO sequence orthology

Genes annotated directly (3):
- Mpl (Mpl proto-oncogene, thrombopoietin receptor): involved in, ISO
- Btk (Bruton agammaglobulinemia tyrosine kinase): involved in, ISO; IEA
- Traf3ip2 (TRAF3 interacting protein 2): involved in, IMP PMID:19155512
